# GOBP_RETINOIC_ACID_RECEPTOR_SIGNALING_PATHWAY

Organism: Homo sapiens
Source: MSigDB 2026.2.Hs, GO biological process

retinoic acid receptor signaling pathway

Members (32):
- DHRS3 (dehydrogenase/reductase 3)
- CYP26B1 (cytochrome P450 family 26 subfamily B member 1)
- SP100 (SP100 nuclear body protein)
- PTF1A (pancreas associated transcription factor 1a)
- CALR (calreticulin)
- CYP26A1 (cytochrome P450 family 26 subfamily A member 1)
- CYP26C1 (cytochrome P450 family 26 subfamily C member 1)
- TRIM16 (tripartite motif containing 16)
- CTBP2 (C-terminal binding protein 2)
- RXRB (retinoid X receptor beta)
- RARG (retinoic acid receptor gamma)
- ACTN4 (actinin alpha 4)
- PPARG (peroxisome proliferator activated receptor gamma)
- AKR1C3 (aldo-keto reductase family 1 member C3)
- CNOT1 (CCR4-NOT transcription complex subunit 1)
- RXRG (retinoid X receptor gamma)
- THRB (thyroid hormone receptor beta)
- VDR (vitamin D receptor)
- EZH2 (enhancer of zeste 2 polycomb repressive complex 2 subunit)
- TBX1 (T-box transcription factor 1)
- SNW1 (SNW domain containing 1)
- ASXL1 (ASXL transcriptional regulator 1)
- NCOA3 (nuclear receptor coactivator 3)
- PRAME (PRAME nuclear receptor transcriptional regulator)
- RARB (retinoic acid receptor beta)
- NR2C1 (nuclear receptor subfamily 2 group C member 1)
- THRA (thyroid hormone receptor alpha)
- RARA (retinoic acid receptor alpha)
- ESRRG (estrogen related receptor gamma)
- NR1H2 (nuclear receptor subfamily 1 group H member 2)
- RXRA (retinoid X receptor alpha)
- KLF2 (KLF transcription factor 2)

Exact source: GO:0048384
